Gene list: Diseases of the salivary glands
Species: Homo sapiens
Database: Enrichr library PheWeb 2019
Set type: genes mapped to variants associated with a trait
Resource: http://pheweb.sph.umich.edu/

Genes (30):
TMEM45B, MGMT, CBX5, SV2B, CCDC178, RP11-166B2.1, SNX29, DMRTA1, NIPA2, BPIFC, P2RY14, MED12L, DPP9, TNFRSF17, TENM3, CITED2, SRRM4, NPHP4, GJA1, ZSWIM5, GRM8, SLC5A4, NCR2, NR3C2, UTRN,
NPIPB4, ACSL1, PTPRD, MBD5, CTNNA3
